# tovorafenib

Organism: Homo sapiens
Source: Probes & Drugs

Targets (26):
- MAPK11 (mitogen-activated protein kinase 11): biochemical pActivity 6.17
- BRAF (B-Raf proto-oncogene, serine/threonine kinase): inhibitor; biochemical pActivity 5.72
- PDGFRB (platelet derived growth factor receptor beta): biochemical pActivity 4.95
- LIMK1 (LIM domain kinase 1): biochemical pActivity 5.99
- MAP3K1 (mitogen-activated protein kinase kinase kinase 1): biochemical pActivity 5.68
- EPHB4 (EPH receptor B4): biochemical pActivity 5.03
- RIPK3 (receptor interacting serine/threonine kinase 3): biochemical pActivity 5.75
- MAP2K4 (mitogen-activated protein kinase kinase 4): biochemical pActivity 6.84
- MAP3K20 (mitogen-activated protein kinase kinase kinase 20): biochemical pActivity 6.35
- EPHA2 (EPH receptor A2): biochemical pActivity 6.09
- TGFBR2 (transforming growth factor beta receptor 2): biochemical pActivity 5.79
- ABL2 (ABL proto-oncogene 2, non-receptor tyrosine kinase): biochemical pActivity 7.0
- CLK1 (CDC like kinase 1): biochemical pActivity 6.03
- RAF1 (Raf-1 proto-oncogene, serine/threonine kinase): inhibitor; biochemical pActivity 6.66
- BCR (BCR activator of RhoGEF and GTPase): biochemical pActivity 6.53
- ABL1 (ABL proto-oncogene 1, non-receptor tyrosine kinase): biochemical pActivity 6.3
- DDR1 (discoidin domain receptor tyrosine kinase 1): biochemical pActivity 7.2
- DDR2 (discoidin domain receptor tyrosine kinase 2): biochemical pActivity 6.64
- WEE1 (WEE1 G2 checkpoint kinase): biochemical pActivity 6.6
- EPHA1 (EPH receptor A1): biochemical pActivity 5.97
- ARAF (A-Raf proto-oncogene, serine/threonine kinase): inhibitor; drug target
- FRK (fyn related Src family tyrosine kinase): biochemical pActivity 6.76
- MYLK (myosin light chain kinase): biochemical pActivity 5.36
- EPHB6 (EPH receptor B6): biochemical pActivity 5.48
- DYRK1A (dual specificity tyrosine phosphorylation regulated kinase 1A): biochemical pActivity 5.49
- MAPK14 (mitogen-activated protein kinase 14): biochemical pActivity 6.45
